# HMGA2 (high mobility group AT-hook 2)

Organism: Homo sapiens
Source: ChIP-Atlas target genes
Method: ChIP-seq peaks within 1 kb of the transcription start site, averaged over public experiments; at most 1,000 genes are listed

Genes ranked by mean peak score (498):
ZDHHC4, GSTP1, WDR74, TTLL10, SIRT4, IL15RA, RGS12, C12orf57, RPS29, NPAS4, GSTA4, FAM90A1, PARVB, DNAJB4, HBB, MRPS35, NLRP12, SYT17, POLDIP3, ALDH3B1, SEMA3B, C8B, CXXC1, HBA1, UQCC6,
DGKB, ZC3H10, POLG2, HBA2, SCRIB, TYW1, SBDS, DTD2, SETD5, TMED10, DDX19A, MYBPC3, ELP6, FKBP7, P4HB, CRYGD, CDK1, LDLR, CPN2, GOLGA8R, PABPC1, POGLUT3, MTO1, NFILZ, POT1,
CD68, MS4A14, ASIP, ANGPTL6, SPECC1L, GOLGA8O, BORCS7, FLOT1, SNAPC5, MEF2C, GOLGA8Q, TTI2, GOLGA8J, GOLGA8T, PTCRA, ARHGAP24, GPR22, KRT6C, IFNA21, GOLGA8M, SPATA31A7, SPATA31A5, PLA2G4C, TYW2, PDS5A,
HEXIM1, NDUFB4, CCDC80, PARP2, GARS1, SPATA31A3, SPATA31A1, SCAF1, RRAS, THOC6, HCFC1R1, P4HTM, DOLPP1, H4C5, USP17L5, USP17L30, USP17L29, USP17L28, USP17L27, USP17L26, USP17L25, USP17L24, GOLGA8N, GOLGA8H, MRPL54,
APBA3, GOLGA8K, ARMH4, IRAK1BP1, CRYZL1, H2BC5, POLD1, VPS29, RAD9B, ZNF574, MAS1L, IQSEC3, RGS7, ZNF34, DYRK1B, CD70, OR4F17, LAIR2, ABCA3, CCDC97, GTF2H5, RBM42, ITGA10, PRKAG1, BSDC1,
ADD3, SLC39A14, PRRX2, SUMO2, RAB11A, NF2, CEP97, OSTC, RMI2, TLCD2, TSLIG1, RBBP4, RBBP8, RRAD, ANXA2R, SECISBP2, H3C13, H2BC18, CWC25, PPIA, PLEKHG2, PDE4A, PLCXD1, WRAP53, TP53,
CFAP298-TCP10L, CFAP298, ZNF317, PVR, GSR, UGT2A1, MPND, ILDR1, HNRNPH1, CHMP3, SLC33A2, SACK1E, TMED1, AANAT, ZCWPW1, MEPCE, NAT10, SRSF7, TRMO, LEKR1, GYPA, RRAGB, ZNF124, ZBTB4, POLR2A,
KRABD2, NOP53, SUPV3L1, CSKMT, C11orf98, PIP4K2B, OPLAH, SBNO1, H3C15, H3C14, H2AC19, H2AC18, H4C16, H1-2, CXCL11, SEMA6B, MCRIP1, B3GALT4, PNP, RCCD1, EGLN2, PABPC3, TXNRD1, AKT2, IFNA14,
PGP, LMNA, SPAG9, KLHL36, TRPM8, ANAPC10, ABCE1, SCAMP3, SAV1, OR7D2, HLA-E, CNTROB, MED21, TYW1B, KAT5, TOMM40, HTR3A, ZNF565, ZNF146, NAALADL2, CAND1, H1-4, DEMA1, ZNF430, SREBF2,
NUDT11, CCDC74B, PDCD2L, MSH4, TAGLN2, PPP6R3, USP14, CDK12, SAE1, GYPB, CFAP251, BRD2, LRRC37A3, B3GNT6, SLC25A16, TIMELESS, FAM106A, CHMP2A, SMG9, KRTAP6-3, KRTAP22-2, TMEM225B, IL13RA2, ANKRD33, PCYOX1,
SERTAD3, BCKDHB, PDE11A, CFAP126, AP3M2, PLD3, C19orf47, TRMU, RNF103-CHMP3, RMND5A, IFNA7, TMEM185B, GRIK2, ZMPSTE24, ITGB3BP, EFCAB7, DSTN, CYB561, BFSP1, SLC25A10, HERC6, MED25, NOL6, ING4, BMAL1,
DENND3, TAF1D, DRC2, BKGD, LOC112694756, SSX7, SLC14A1, PTAR1, GAGE2C, GAGE2B, GAGE2A, CPLX2, KPNB1, PRC1, DDX42, CCDC47, SEC24C, PFDN4, NR4A1, IPO11, HIRIP3, GPATCH4, FAM106B, ATXN7L3B, SPTY2D1,
ITPKC, COQ8B, RGPD8, RGPD6, RGPD5, LMCD1, SLAIN1, TELO2, POLR3E, CDK5RAP2, C1orf74, SNRPA, ACTMAP, ZBTB45, H2BC4, H2AC6, ZWILCH, RPL4, NUMBL, WDR90, PRAF2, PMS2, H2BC12, H2AC12, AIMP2,
WSB1, NDUFB7, OVCA2, FUS, DHX8, RNASE9, NFE2L1, HAUS5, USP3, TBCB, POLR2I, YWHAZ, PPP1R27, RBBP5, TRIP4, PPP6R1, CDC42, MTRFR, NARF, WIPF2, RRP1B, PRRC2A, HSF2BP, TARBP2, NDUFB3,
HYCC2, SNRPB2, RNF225, HNRNPL, FLCN, RAD23A, GSE1, GALM, ERCC1, AIP, UCKL1, KPTN, ETV6, TTC1, SRRT, RAP1GDS1, CSE1L, MTF2, H2BC11, H2AC11, SSBP1, ATAD2, WDR36, NAA38, CYB5D1,
ATP6V0A4, CCNL1, SPATC1L, REXO4, H4C2, EPN1, CTU1, CIC, FDXR, FBXO22, EIF1, TACO1, NCOA7, SUPT5H, NR1H2, GPSM3, EIF4A1, SNF8, NCAPD2, MRPL51, HES4, CSRNP2, NAA50, CNOT1, ATP6V1A,
YJU2, SNRPD3, GUCD1, FIBP, TPRKB, MIER1, DNAI4, DDAH2, WDR62, THAP8, TBC1D15, SFT2D2, OR4S1, TSPAN31, SPEF1, TSSC4, MYBBP1A, CDC23, PROSER3, NAPEPLD, GPR19, CDK5RAP1, ARIH1, THG1L, RAB4B,
INAFM1, GLTPD2, E2F6, TRIM37, SLC25A5, PSMD9, PSMD3, HPD, DMAC2, CHEK1, PYGO2, LOC101928120, TTC31, PHF14, COPS4, CCDC142, ADNP, TLCD1, SYNRG, SLX4IP, PRDX1, ZNG1E, ZNG1C, BAX, POLR2M,
HSD3B7, RNASEH1, MRPS33, CALM2, ZNF783, ZNF286A, CCR7, NOP16, HIGD2A, UBE2S, C18orf32, ZNF518A, SEC23B, STX18, MCM7, AP4M1, KCTD15, ZNF7, SYVN1, PPP4R3A, EIF4A2, SRSF3, BBS1, POFUT4, CELSR3,
SLC35E2A, PDK2, FBRS, FAM131A, ZNF598, NUP54, MIS18BP1, CENPA, TIMM9, KIAA0586, B3GAT3, SELENOH, SLC50A1, CIRBP, ANKRD40, GRWD1, SLC1A4, TET1, LIN28A, LOX, IGF2, CDH1, CD44
